Phenotype: Cerebral cortex with spongiform changes
Species: Homo sapiens
Database: Human Phenotype Ontology gene annotations
Identifier: HP:0006790
Parent terms: is a Abnormal cerebral cortex morphology

Genes with this phenotype in their diseases (1):
- PRNP (prion protein (Kanno blood group)): Spongiform Encephalopathy with Neuropsychiatric Features (OMIM:606688, 3/3); fatal familial insomnia (OMIM:600072, 3/13)
